# PMC8021191-pone.0249558.s006.xlsx-Gene sets-INHA UP ENG DOWN

Organism: Homo sapiens
Source: Enrichr library Rummagene signatures
Set type: gene sets mined from supplementary tables of open-access papers
Resource: https://rummagene.com/

Labelled up (164):
AADAT, ABCC2, ACBD7, ACVR2B, ACYP1, ADAT2, ADGRA3, AFMID, AGBL5, AHI1, ANKZF1, ANP32A, ANP32CP, ARHGEF39, ATAD2B, ATAT1, ATOH7, ATP6V1C2, BEST3, BRD8, CAGE1, CBFA2T2, CCDC14, CCDC150, CCDC77,
CCNL1, CDCA3, CEP83, CEP95, CFAP36, CHTOP, CREB3L4, CREBZF, CYP2R1, DDX55, DNMT3B, DTNB, DUSP12, DZANK1, E2F1, EME1, ERCC3, ETAA1, FAM161A, FAM76B, FBXO16, FBXO43, FBXW9, GDF9, GPATCH1,
GPT2, GTF3C5, GTPBP3, HCN3, HDDC3, HES6, HGFAC, HMGB3, HNRNPA1, HNRNPA1L2, HNRNPA1L3, HNRNPH1, HPS4, IFT80, IL17RB, ILKAP, INHBC, INTU, IQCC, KCNJ14, KIF3A, LIG1, LPAR2, LYSMD1, MAT2A,
METAP1D, METTL6, MFF, MGME1, MKS1, MLF2, MPHOSPH10, MSH5, MSL1, MSTO1, MTERF2, NAPB, NAT9, NDUFAF7, NECAB3, NOP2, NOP56, NOP58, NR2C1, NSUN6, OGT, OSBP2, OSER1, PAN2, PFDN4,
PLD6, PLEKHA5, PNN, POLG2, POLR3E, PPME1, PPP1R27, PRDM12, PRPF3, PSMC3IP, PSRC1, RAD51C, RBM17, RBM25, RBM39, RCCD1, RCOR3, RNFT2, RPAIN, RSRC2, RTKN2, RWDD3, SAMD10, SAXO6, SETD4,
SETD6, SETDB1, SLC4A5, SMARCD1, SMUG1, SNRNP48, SPATS2, SPDYA, SRSF11, SRSF6, SUGP2, SUPT7L, SYNE4, TAF11, TARBP1, TARBP2, TBC1D7, TERT, THOC1, THUMPD2, TICRR, TMEM17, TRAIP, TRIB3, TRIM27,
TROAP, TTLL13, TYW5, UPF3B, UQCC1, WDR33, WDR5B, WDR73, YTHDC1, ZFP62, ZMYM3, ZNF251, ZNF7, ZRANB2

Study: PMC8021191
